Disease: pontocerebellar hypoplasia type 15
Species: Xenopus tropicalis
Database: Alliance of Genome Resources disease annotations
Description: A pontocerebellar hypoplasia that has material basis in homozygous or compound heterozygous mutation in the CDC40 gene on chromosome 6q21.
Identifier: DOID:0112326
Synonyms: PCH15
Parent terms: is a autosomal recessive disease; is a pontocerebellar hypoplasia
Evidence codes: IEA electronic annotation

Associated genes (1):
- cdc40 (cell division cycle 40): implicated via orthology, IEA based on CDC40 (Hsa)
